GO term: transcription elongation factor activity
Species: Drosophila melanogaster
Database: Gene Ontology annotations
Description: A molecular function that stimulates the elongation properties of the RNA polymerase during the elongation phase of transcription. A subclass of transcription elongation factors enable the transition from transcription initiation to elongation, while another class rescue stalled RNA polymerases.
Identifier: GO:0003711
Parent terms: is a transcription regulator activity
Aspect: molecular function
Evidence codes: IBA biological aspect of ancestor; IEA electronic annotation; ISS sequence or structural similarity; NAS non-traceable author statement

Genes annotated directly (5):
- CG8117 (uncharacterized protein): enables, IBA
- Polr2M (RNA polymerase II subunit M): enables, IEA
- Eaf (ELL-associated factor): enables, IBA
- TfIIS (RNA polymerase II elongation factor): enables, IBA
- CG14450 (uncharacterized protein): enables, ISS; IBA

Complexes and other annotated entities (1):
- Super elongation complex: enables, NAS PMID:28350987
